Relations of Homo sapiens RAD51B in MSigDB transcription factor motif sets, through Pathway Commons

RAD51B has its expression controlled by PAX4; PCBP1; REPIN1.